# pigmented paravenous chorioretinal atrophy

Organism: Homo sapiens
Source: Alliance of Genome Resources disease annotations
Evidence codes: IAGP association of genotype and phenotype

An eye disease characterized by the presence of bone corpuscle pigmentation in a paravenous distribution in the ocular fundus that has material basis in heterozygous mutation in the CRB1 gene on chromosome 1q31.3.

Associated genes (1):
- CRB1 (crumbs cell polarity complex component 1): implicated, IAGP PMID:15623792; IAGP

Identifier: DOID:0111541
Synonyms: PIGMENTED PARAVENOUS RETINOCHOROIDAL ATROPHY; PPCRA; PPRCA
Parent terms: is a autosomal dominant disease; is a retinal degeneration; is a Hereditary Eye Diseases
